Curated Gene Ontology annotations of one organism
Evidence codes: EXP inferred from experiment

extracellular region (cellular component, GO:0005576)
- P0DQZ2 (Mu/omega-theraphotoxin-Pmu1a): located in, EXP PMID:36912793

Organism: Pterinochilus murinus
